Organism: Mus musculus
Source: Alliance of Genome Resources disease annotations
Evidence codes: IEA electronic annotation; TAS traceable author statement

Associated genes (1):
- Bag3 (BCL2-associated athanogene 3): implicated, TAS (Bag3<tm1c(EUCOMM)Hmgu>) PMID:28737513; TAS PMID:28737513 | implicated via orthology, IEA based on BAG3 (Hsa)

Disease: dilated cardiomyopathy 1HH
A dilated cardiomyopathy that has material basis in mutation in the BAG3 gene on chromosome 10q26.11.
Identifier: DOID:0110448
Synonyms: CMD1HH
Parent terms: is a autosomal dominant disease; is a dilated cardiomyopathy
